# TCF3 MYOCYTE MM9

Organism: Mus musculus (genes given as human orthologs)
Source: ChEA3, ENCODE ChIP-seq library
Content: genes bound by the factor in one ENCODE ChIP-seq experiment

Putative targets (1715):
BCAT2, CASD1, RNF139, MTUS1, TMTC4, CHRNB1, HS2ST1, FKBP5, EXOC6, GNG5, EXOSC9, KCNK13, LYAR, ANGPTL4, TRAM1, CRADD, PALM, ENO1, NT5DC3, ARID5A, ACTA1, FAM53C, RSF1, NAT9, GNB5,
PADI3, SNORD2, RXYLT1, ALG5, DDX5, DGKZ, MSI2, ANGPTL2, SPIRE2, RAB40C, ME2, RPS6KB1, SNORD49A, STAG1, REEP5, MRPL45, BID, MAP2K4, INKA2, DUSP13B, EIF4A2, TBL2, SLC25A24, EIF5, ANKRD44,
MIR671, ST3GAL4, TDRD3, TSC22D4, LRP12, CEP72, KIF13A, NABP1, PMPCA, LYSMD3, PPP4R2, OCEL1, ADGRG1, SNORD65, USP53, MLYCD, NUTF2, SDC4, SLC29A1, WSB2, LMOD2, ERCC4, ELP1, SLC17A7, SLC25A33,
ZFP91, EGR2, ACTB, TUBB4B, MAP4K5, PUM2, L2HGDH, HES1, FRMD6, TM2D3, AKNAD1, CTBP1, KCTD9, MIR339, SLC25A39, EVI2A, SPINK4, TOMM20, CDV3, DNAJA2, ETV5, CCNE2, CNNM3, ATP2A2, BAP1,
NR4A2, ETF1, ASCL5, MXRA7, NUP85, HINT3, KRTAP9-9, TRIM8, NUDT4, SETD2, SRSF5, FADS3, BTG1, KMT2C, MRPL34, DST, TAS1R1, ERRFI1, VGLL3, BTBD2, PPM1A, FUNDC2, GPD1L, CNIH3, FBXL15,
RPL3, HDAC2, LPAR1, SMAD7, GLIS3, COX4I1, ASB2, PLK3, PARD3, RBM7, TUBA1B, IRX5, MPZL1, MYPN, AHCTF1, STARD13, EIF4EBP1, ADNP, PRUNE2, DPYSL2, SETD1A, SERINC2, USP7, COPB1, VASP,
RRAGD, SPTAN1, TEAD4, CYP1B1, MIDN, ZBTB49, FPGS, RHOF, KRTAP1-5, JPH1, TFDP2, USP42, PSMA3, TUBB6, NHLRC4, DHX16, WHRN, DUSP5, RNF11, SLC23A2, SNX18, NLRC3, ADPGK, UBR5, PAK2,
FNDC3B, PROSER1, OTUD1, DGAT1, HMOX1, ZBTB10, LRIG2, MBD3, TTC13, HIRA, LSM14A, CEP95, RPL10A, CFAP52, SYNJ2, DENND2B, DGKE, PAXIP1, HSPA4L, DUSP3, FKBP1A, CHMP5, MEGF10, SIRT1, PTP4A2,
IVNS1ABP, SPRY2, TLE5, AGO2, ZBTB2, CDH2, TPST2, SP3, SYNE3, SOCS1, TET3, KIF1B, TANC1, MIR34A, ARL15, NEDD4L, PHKB, AAMDC, ONECUT3, LEMD2, NIBAN3, BLOC1S1, ESYT1, PEDS1, ADIPOR1,
PLCXD2, CHRNG, PCIF1, SKA3, PURA, ABHD1, MYADM, PPP1R14B, UBC, SMIM7, TBL1X, C1QB, BOLA3, POLDIP3, RCOR2, ERO1A, TBX19, IRF2BP2, ASTL, HSPG2, SPRY4, BAHD1, BHLHE41, MAMSTR, SMIM11,
USP12, E2F3, PSAP, NDUFA10, ADCY9, EIF5B, NIBAN2, JPX, TPT1, COLGALT1, ARMCX1, GALNT11, ATP1A1, ZFP36L1, RNU12, AEBP2, RANBP2, OSBPL5, MTSS2, CNN2, DAZAP1, PDIA6, RNF121, SECISBP2L, PIGQ,
NDFIP1, FOXO3, GABPB1, PPFIBP1, GALNT10, POLM, SH3GLB1, UBP1, AZIN1, CRY2, TNFSF15, ADGRL3, FRA10AC1, EPHB2, GTPBP1, SEMA3D, ANKRD2, COL5A3, RALA, CORO6, BOK, NR2C2, COG6, ZBTB1, PDP1,
CNTROB, RIMBP3, ARHGDIG, IER5L, CACNA1S, ARF4, NUDT8, SRM, CDC42EP1, UBA2, CTNNB1, C2CD5, LRRC30, RNF111, CCN4, MS4A10, PHF20L1, JAM2, RPS10, SPATA6, RHOU, NOL3, TBC1D8, RNF145, TUBA4A,
NEIL1, UBTF, PIGP, ADCY8, PTPA, KLHL22, GPBP1, PYGM, POLDIP2, VDAC3, KHDRBS3, FGFR3, CBFA2T3, SLC9A9, KRTAP1-4, SYNC, SHARPIN, NBEA, RYR3, KDM1B, GIGYF2, EMC8, PPP1R12A, NOTCH2, AUP1,
NBEAL1, MAML3, PLAGL2, NUDT3, OLA1, GPRC5C, NCAM1, PDE8A, ASAH1, TTC9, SEH1L, MIR22HG, VWA2, ZBTB18, RGS11, NAB2, IL17D, MGAT3, GSS, RRBP1, MAP1LC3B, ACSL3, PDLIM1, P4HB, PHLDA3,
YPEL5, MPC2, DEGS1, RPS20, TGFA, PKNOX2, CABLES1, DISP2, AKAP9, PRKAG3, ADGRE5, BCL7C, RETREG1, AFF4, HRC, SNX5, SOX11, MYO10, NRF1, OST4, TLK1, ATP6V1G2, LARP1B, PRKACA, RAB11FIP5,
CD151, TRIM55, FBP2, PPIA, HDAC11, B4GALT1, ABI2, PGPEP1L, DCLRE1C, NTN1, MYMK, PHF7, ORAI1, ANKRD23, CPAP, MERTK, STMN1, TTC3, JUNB, EVI2B, MTCL1, MYL11, UBE2R2, TIPARP, CDK4,
MTMR1, RAP2B, KRTAP4-16, ZMYM4, TEAD1, TWF1, VAMP3, FUS, LAMP1, HTRA2, NTF4, SLF2, DNMT3B, PIGZ, THBS1, ST7L, ATXN1, UBE2J1, CRYAB, FANCE, CISD2, ADNP2, NSG2, FCHSD2, PER1,
FDFT1, KLHL41, POLR2L, GTF2A1, MREG, VAMP4, FBXW4, ZDHHC5, SLC35G1, PPFIA4, PGS1, TRIM37, DNAJC7, DMRT2, GRSF1, YWHAH, ZNF292, TIMP2, AMDHD2, FITM1, NPAS4, OPTN, SCRN1, MRPL40, DNAJC21,
CGNL1, MIR3960, JSRP1, CDC42, E2F4, WNT9A, ATP2A1, TPM2, VARS1, KRT80, USP15, TMEM120B, PIP4K2A, SACK1H, METTL22, PPP1R18, CARHSP1, MPP4, RNF126, B4GALT7, ZEB1, MIR23A, UNC45B, MYEF2, CD276,
PEX7, RAF1, DNAJC14, KCNH2, NEAT1, TLE4, SQSTM1, NOL4, PHOSPHO1, SNORD49B, OSBP, TRMT112, RPS6KA2, KLC1, RFX3, MYOD1, XTBD1, SPART, DMAC2L, ARFRP1, ADSS1, PLIN4, IPMK, PPARD, SLC31A2,
RAPSN, IFNGR1, RRAS2, CMPK1, MFNG, ARV1, PHLDA1, UBLCP1, MAF1, MORC4, SAV1, KAT6A, GSDMD, TAF4, TMEM87B, BRD2, RUNX1, ANK1, COMMD7, ZBTB12, CD63, TNNI2, KIF13B, EPS8L2, ABHD8,
MIR762, SLC38A12, SLC25A4, HID1, AHNAK, FMN1, SLC44A1, NUB1, CIRBP, RO60, VWC2, FGF21, SNORA68, CPNE5, CAPZA1, ODC1, SMAP2, ATF4, UBE2B, DOCK8, ZMIZ1, MIEF1, UBE2F, KLK11, PLEKHB1,
MMS19, EGLN3, KRIT1, RAB23, TRMT2A, GADD45G, VPS9D1, CHRND, SSX2IP, TLNRD1, ZHX2, USP4, PTGIR, MAN2A2, JAK2, GADD45B, GLRA1, SFPQ, MAST4, MKS1, ING1, TNFRSF12A, NEXN, LGR5, ACTR3,
FKBP10, SLC48A1, SHB, COMMD2, CTIF, MYL9, FARP2, BIRC6, GALNT6, LATS1, TYSND1, CDC42EP3, NAMPT, SMARCD3, PTK2, RUFY1, TRABD, RAP1B, SIAH2, CDH15, PPP3CA, RPL35, MIR24-2, ACADL, STX8,
TGFB2, G0S2, ASXL1, RNF185, CDK5R1, TEX2, CXXC5, ENO3, IBA57, RAPGEF3, ELL2, NFAT5, NACC2, SEZ6, TENT5B, TRMT44, TRAPPC3, SEMA3C, CAV3, H4C14, TRIM72, IER2, CDK9, HECTD3, MIR191,
LRRC10B, DNASE1L3, PBX2, KRT8, PCMTD1, PELI1, APBB1, PLXNA1, BCAS3, PUS7, SGPL1, HMGN2, TPCN1, YWHAB, ATP11A, FNDC3A, EDF1, ATP2B1, RFK, CAPN1, FBXO36, PIEZO1, B3GALT4, MIR2861, AGPAT3,
HERC3, HIVEP2, UCHL5, TMEM79, NNT, BASP1, CD2AP, KCTD7, RGS2, ATF1, ATP5F1B, BCAP29, ZNF318, SMAD2, THPO, FAM168B, OSBPL2, CDK13, GET4, ARHGEF10, MYL6B, SAMD4A, PCBP1, COTL1, CHID1,
SLC11A2, ABHD2, RBM20, CRAT, TNC, QPCT, MAP4K3, TPMT, PTPRK, NFIL3, DES, ACIN1, MACROH2A1, CTXN3, DNAJB14, LAMA5, CUL1, H6PD, PTK7, TSPAN12, ALCAM, STON2, ERLIN1, KLF9, KLHL31,
TMEM38A, ERI3, SSBP2, PRPF40A, KDM2A, MACROD1, WBP4, GPR132, HEXD, GTF2B, DEAF1, EEF1D, CRIP2, CCDC146, SMARCC1, MTTP, KCNIP2, SNAI2, RNF7, NAPA, ATPAF2, NR2F6, TRIP12, TBC1D1, NDUFAF3,
PRDX5, RGCC, MYOM3, REPIN1, MIR491, COP1, HEATR5A, FAM171A2, ERN1, UNC5B, TXNDC15, DCAF8, KLK15, CDC34, FOXJ3, KIZ, PRICKLE1, FANK1, HOMER1, LIPT2, HIF1A, MRPL48, MXD4, F2, PXK,
ATP6V1A, ACAT1, PRPF39, OSGIN2, CTF1, SS18, IQSEC1, CHRD, SMIM14, RCOR3, KRTAP9-3, HACD1, ARFGEF1, PITHD1, PLA2G15, MIOS, CCAR1, PDPK1, LTB4R2, TXNL1, BTBD17, SFT2D2, TNNT3, RAMP1, TXNRD1,
CHGB, VCPIP1, CDC25B, GSPT1, TLE2, CCN1, PREP, KLHL30, MUSK, PRR5, ENC1, ZNF276, MCL1, EIF4G2, TSLIG3A, AHDC1, MTMR12, SHISA2, CAVIN3, CUEDC1, RND3, ZC3H6, DNAAF2, LGALS12, ACTR2,
CDK7, CABP1, AKAP13, NCBP2, GPR20, SSBP4, MUSTN1, R3HDML, PATJ, CALML4, FECH, ACBD4, SGCB, PTMS, RPS6, DNAJB5, CSRNP1, ITSN2, PKM, TRAPPC1, CLIP3, FOXRED2, SSBP3, MARCHF8, MIR22,
TMEM198B, MTMR4, ZFAT, PARP3, AKAP11, KPNB1, ACSL1, RNF187, PLD1, ARHGAP39, PADI6, MAP2K2, NOL7, NUS1, SLC4A7, DNAJB9, MIR27A, UBQLN4, UNKL, KPNA3, FBXL3, GSN, COBLL1, ABHD10, TAPT1,
UBE2G2, FKBP3, CELSR3, APBB2, FERMT2, ESRP2, SYT12, HIPK3, GHR, TNNT2, DMPK, TTLL7, CSNK1A1, AGAP1, TULP4, DRC10, ERF, RAD23B, SPATA1, KDELR3, LATS2, TBL1XR1, NAPEPLD, DYRK1B, RHNO1,
KMT5B, CYSTM1, ARGLU1, VPS37A, COX8BP, PDLIM2, NOL9, TANC2, FBXW7, ZYX, GORASP2, RASSF3, ZBED4, BCL7A, VMA12, EEF2K, SIKE1, RB1, SH2D4A, PNRC2, IKZF1, TRIM32, SERTAD1, SNX24, RPS6KB2,
POPDC2, HARBI1, G3BP1, GRB2, KRTAP4-2, GUSB, AIF1L, TUBA1C, LMLN, BAG3, DDAH1, TPM4, SLC35D1, RARA, FTH1, CLIC4, ARSJ, SMG5, FBXO21, ARID1A, BRWD1, ZBTB42, HYCC1, PFN1, TMEM200A,
AHI1, MIR425, CAND2, SRSF4, FRMPD1, CGRRF1, ROCK2, SPAG9, ATRN, MEF2A, RHOBTB1, HECTD1, CAPRIN1, MICAL1, LURAP1L, HSP90AB1, CHD3, RNF19A, ITGAV, SBK2, MIR206, YY1, UBTD1, ILKAP, RHOD,
TBC1D7, CLUH, LEFTY1, SELENOF, SLC35D4, AMIGO1, KAT14, RYR1, CALM3, BMP8A, CYB5R3, PDIA2, KLF11, PURB, TXNDC9, LZTS2, RNF103, SYNPO2L, PPP1R13B, ACSL4, SEMA6D, DCP1B, FGD6, POU4F1, AP5M1,
AZI2, ACTN3, ESCO1, DMP1, LARGE1, KIF16B, PALM2AKAP2, TMEM64, DBNDD1, IRS2, COBL, PKD1, PDLIM4, PSAT1, FGF11, SLC35A5, FRMD5, N4BP2, LRRFIP1, PCOLCE, ALG6, TNNT1, CHMP4B, EXOC3L1, AMFR,
EMID1, CHKA, DDX50, SRF, ARHGAP10, SLC30A5, NKAIN1, GFRA1, CRH, VWA1, ECHDC1, AMOTL2, TMEM126A, USP6NL, BMF, YAF2, ZBTB14, SNAP25, HMGCR, CAMK2D, DYNC1LI2, MRPL15, EXOSC8, POLG2, EDEM2,
WDR43, PRRT4, BMP2K, VEZT, PRPF40B, EEF2, CD82, PATL1, LMO4, CDR2L, MGAT2, TUBB3, LAMA2, CD109, POU3F1, FN3K, LZTR1, YPEL3, SEMA6A, JAK1, NAXD, RPL18A, BIN3, MMAA, KCTD2,
SCARNA2, PPP2R5B, TUSC1, RNF149, LRRC8B, DCLRE1A, CHD9, MIX23, IFFO1, CDC42BPG, FOXO6, CCDC134, HNRNPA0, PDLIM7, RIPOR1, SERTAD4, MYH10, NACA, PYCR1, NR1D1, RPRD2, XKR7, CPQ, ERLN, SCN5A,
POLI, DPCD, IPO4, KLF10, SNX30, NBEAL2, HSPB3, SNAPIN, SRSF6, KLHL8, ATF3, PRKAR1A, CTDSP2, PMEPA1, MAP3K1, DNAJB12, DAG1, TRERF1, SMIM13, MYL12B, PACS2, ZFAND5, MCRS1, ACTA2, CDKL2,
ARHGAP24, MRPL23, N4BP1, GPC1, USP28, MFSD11, CEP170B, SUSD3, PTPN4, RBM24, TRPC2, ASB10, ASAP3, MRPL57, MYL12A, QRFP, UAP1L1, UBTD2, MARCHF7, ZGPAT, HNRNPL, RCE1, TJAP1, DOP1B, LMNA,
PAFAH1B1, KREMEN2, NR1D2, KDM3B, ANKIB1, SHISA4, ULK2, SRSF9, IL6ST, ENTR1, CACNG1, TMEM40, ZC3H4, KLHL40, ZMIZ2, MYBPH, TRIM16, SLC44A4, EXT2, HSD11B2, SYN1, MRGPRE, ZMYND19, BAALC, SRSF1,
DAP3, GAMT, SULT2B1, ZFP36L2, NWD1, AHR, FYN, ADGRG3, RRP15, USP20, OTOP2, DSTYK, LDHA, KLF6, MGLL, SMARCAD1, FOSL2, STK25, TOB1, UBAC1, SPATA32, FANCM, ZFP3, ITPRID2, SLC37A2,
MAN1A2, CHAC1, BTAF1, FNDC5, TUBB2B, SLC12A6, PLXNA2, TUBD1, PSPN, GNA13, KANSL1L, MYO1D, LRRFIP2, ANKRD11, PET117, TTC27, TRMT10A, TIGD5, USP21, P4HA1, APPL1, MYLIP, E2F7, KMT2E, STC2,
HILPDA, CMBL, CFAP58, OSBPL8, NCKAP1, STRN3, RASGEF1A, RGS14, SCAF11, KLF7, INHA, NGLY1, PLCXD1, IRF4, HS6ST1, DHX32, NUMBL, UBA3, MTSS1, DOK7, FAM110A, DDOST, EPOR, CNNM4, RGMB,
PHF20, SMOC2, SIRAL1, FAM20C, SMIM5, H1-0, TTC7A, EHBP1L1, STAC3, DNMT3A, PADI4, CCT4, RCAN1, SEMA4D, GLIPR2, PDE7A, ADAMTSL2, TNFRSF1B, SORT1, COPRS, MANF, ENAH, ABCD3, REV1, TAB2,
WNT10B, RCC2, SLC12A4, POLR2A, KRTAP1-3, ASIC4, ITGA7, UTP23, UBE2D1, AFDN, PICK1, ACTN1, MAPK4, PVALB, ATP5PD, MEX3D, DTNA, TWSG1, PKNOX1, RALGPS2, CAPN2, ENDOD1, TUBB2A, PBX3, PACSIN2,
CDCA2, ID1, PSIP1, PLEKHA7, RAB31, SP2, BLNK, HSPA12A, MYO6, PRDM9, POFUT1, GARS1, SH3BGRL3, TSPAN33, PDGFB, MARS2, NUAK1, GADD45A, ANKEF1, DDX59, PCBP2, FAM162A, MCRIP2, ANGPTL6, P3H4,
CACNB1, CRYZL1, SETD5, PLA2R1, TIAM1, DUSP2, ATG3, SLK, MON2, EML1, AGTRAP, SSPN, RTKN, KLHL21, ARFIP1, FBH1, ATL1, TGIF1, TAC4, MAGI3, NAA16, HAS2, COPS6, APC, BCAR3,
FAM185A, DUSP1, WDR47, ANTXR2, NXN, NES, CMPK2, GTF2E2, VEGFA, USO1, TSPAN4, MYOF, RASGRP2, PSMD3, JAG2, TCF25, YRDC, WWTR1, AP4S1, TMCC3, ERBB3, SLC22A23, FGF9, PTEN, CNN3,
MIR219A1, SLC39A10, NFKBIL1, ZBTB8A, PRMT1, ING2, SLC9A2, DNAJC10, DTWD1, CPSF6, LRRC20, RPL36AL, MORF4L2, CEBPB, TPPP3, LRATD1, MALAT1, RAB6A, EEF1A1, RHOJ, BNC2, NUMB, ARID2, OXSM, XIRP1,
NCOA1, RAPH1, PPIL4, LRBA, SAMD8, RFX7, ITFG1, SMAD3, SPG11, ZBTB25, GALNT1, PBXIP1, TNNC1, EI24, SUMO3, INTS1, NCK1, LMTK1, SCRIB, FAM171B, RAB5B, HIBADH, CCDC141, DBNDD2, PINK1,
MYSM1, SLC35A1, ANKRD50, TTC39C, ACTG1, STYX, SFR1, BSG, LGALS1, SULF1, KLF13, AJUBA, AIG1, USP43, SRGAP3, LDLRAD3, HTRA1, SOAT1, COQ9, PSD, CEP152, GPR146, UBE2I, ANKRD16, OTOA,
BAG1, UBE2D3, CLEC2D, KRTAP4-7, YPEL2, OBSL1, TMEM191C, TFEB, TRIM27, MYH3, PIK3R1, MATK, TPH2, TCF7, RUFY2, CDK17, ZMYM2, PIM1, DENND1B, PDLIM3, COL16A1, AGAP3, SPG21, KLHL17, E2F2,
SNORD43, GATM, NADK2, KLF3, PHKA1, ANKRD1, LRP10, SEMA6B, TSPAN5, LRRC73, BIN1, ZYG11B, FEM1C, ADARB1, GPX4, FKBP2, MOB2, SLC2A4, EXT1, TOR3A, H3-3B, SLC20A1, SLC16A1, TNRC6C, SH3BP5,
SNN, ARL4A, CC2D1B, RELA, MYOM2, SOBP, PPP4R1, ATG16L2, PDGFC, TTN, MTFR1L, PRUNE1, ATP5F1A, STK11, SEC16B, RALB, CAMSAP1, FOXN2, STXBP5, CTNNA1, BCAR1, ADO, LMOD1, PTOV1, WTAP,
SRL, FAF1, ITSN1, SNAI1, RALBP1, NOMO1, RNU11, FKBP4, DDX11, HTR2B, CHRNA1, SCRT1, ADAMTS17, DDR1, LRCH4, DMXL1, TMEM109, TONSL, PI4K2B, WDTC1, ASPSCR1, LSP1, UROD, MEIG1, CECR2,
PRKAG1, NFE2L1, VMA21, ARL6IP6, PLCD3, HSP90AA1, DHCR24, KCNH3, RASAL2, MARCKS, DCAF5, ADAMTS2, HSPB2, SEC14L2, PLCG1, GLTP, TRPM4, COXFA4, ATG13, PLCB1, FBN1, RAPGEF1, ARHGAP28, CDH13, PANK2,
ZCCHC14, DCAF6, BRD1, MAPK8, ARX, CCNL2, RAB33B, SYNRG, ZZZ3, MAP1B, TTC14, ZFP1, SRSF2, VANGL2, PKIA, PLCL2, NAA50, MSL1, EPC2, ANKRD17, COX5A, SCCPDH, SYT3, PRKD3, GATC,
OGFOD3, NXT1, RING1, SLC17A4, N4BP3, TAGLN2, CIAPIN1, UBQLN2, UBE2Q1, FOXM1, RORC, XBP1, SLC71A1, TBC1D10B, CALM1, CAMK2N2, HES6, ABHD16A, MEF2C, TLE6, GID4, SREBF2, SCX, P2RX5, TNS2,
SPSB2, METTL21A, IL17C, COL6A2, PXDN, NHLRC2, KCTD11, POLL, MMD, DDIT4, AK3, NPEPPS, HNRNPH3, C1GALT1, PIK3IP1, HNRNPU, TSC22D2, SAP30, CCDC88A, TMEM119, DNAJB1, FUT1, NOTCH1, EGR1, RUNDC3A,
HS1BP3, COQ4, MON1B, RPUSD4, MIR190A, TMEM123, TRIB1, POPDC1, KRAS, GALK1, RAB22A, MAFA, HERPUD2, ELF1, RASA3, OSBPL3, EPHA7, TRIAP1, MAPK6, NANOS1, GNAO1, RAB44, TLE1, FOXK2, PTPN21,
FXR1, ITGA6, SIK1, LRTM2, GCN1, SLC33A1, TRUB2, SPRED1, FAM3C, GNB1, ANXA5, IL21R, ASB5, CCNL1, CCNO, AKAP10, EXOC5, NHLRC3, NRCAM, PPP3R1, MINDY1, INSIG1, LAMTOR2, RALY, UGP2,
SEC61A2, TLE3, SGMS1, CCSAP, CAPZA2, AARS2, ACBD3, RNF138, ANXA6, UGCG, APP, PLPP7, RPL36, PGM2L1, MIA2
